MAP1LC3B2 (Homo sapiens): relations recorded in curated interaction databases

MAP1LC3B2 interacts with ATG10 (IntAct) [PMID 20562859]; ATG3 (IntAct/BioGRID) [PMID 20562859, 28514442, 33961781]; ATG4B (BioGRID) [PMID 33961781]; BCL2L13 (BioGRID) [PMID 30625316]; CAV1 (BioGRID) [PMID 33961781]; HDAC6 (BioGRID) [PMID 35676659]; KIF3A (IntAct/BioGRID) [PMID 28514442]; MAP1LC3B (IntAct) [PMID 20562859]; NPC1 (BioGRID) [PMID 33144569]; NUFIP1 (IntAct/BioGRID) [PMID 26186194, 28514442]; RETREG1 (IntAct/BioGRID) [PMID 26186194, 28514442, 33961781]; RUSF1 (IntAct/BioGRID) [PMID 28514442]; SAMM50 (BioGRID) [PMID 34037656]; SLC9A6 (IntAct/BioGRID) [PMID 28514442, 33961781]; SNX33 (BioGRID) [PMID 33961781]; SQSTM1 (BioGRID) [PMID 34037656]; TNFRSF10A (IntAct/BioGRID) [PMID 28514442]; TPX2 (BioGRID) [PMID 33961781]; TRIM67 (BioGRID) [PMID 36215168]; TSPAN3 (IntAct/BioGRID) [PMID 26186194, 28514442, 33961781].